Disease: lethal congenital contracture syndrome 4
Species: Homo sapiens
Database: Alliance of Genome Resources disease annotations
Description: A lethal congenital contracture syndrome that has material basis in homozygous mutation in the MYBPC1 gene on chromosome 12q23.
Identifier: DOID:0060654
Synonyms: LCCS4
Parent terms: is a lethal congenital contracture syndrome
Evidence codes: IAGP association of genotype and phenotype

Associated genes (1):
- MYBPC1 (myosin binding protein C1): implicated, IAGP
